ZNF512 (zinc finger protein 512)
Homo sapiens, ChEA3 tissue library, liver

Content: genes co-expressed with the factor in samples of this tissue

Co-expressed genes (300):
RPL23AP34, AC092835.2, AC009120.3, RP11-303G3.6, PCBP2, AC018804.6, ULK4P2, PCBP2P1, CTD-2666L21.1, API5P2, RP11-55J15.2, BP-2171C21.2, SCAMP1, OR2A1, HMGN2P28, CASP8AP2, HCG22, RP11-274B21.13, MIPEPP3, RP11-407P15.1, XX-FW81066F1.2, CCDC179, CTD-2547E10.6, RPS21P4, RP11-508N22.9,
AC005779.2, ANKRD20A17P, FAM25A, RP11-343C2.7, BMS1P4, BMS1P21, RP11-403I13.9, LRRC77P, RP11-84A14.6, RAB40AL, RP3-465N24.5, SPINK7, DEFB109D, ZNF705EP, AC007228.8, HSFY2, RP11-403I13.4, FAM91A3P, H3P4, RP11-123K3.4, SCGB1A1, TEX12, RP11-382B18.5, RP11-157L3.6, RP11-23J9.6,
STRIP1, RP5-937E21.8, PTCHD3P1, AL365273.1, GPR79P, UBE2L2, CTD-2313N18.7, ST13P5, TRIM26BP, YTHDF3, ST3GAL1P1, PGBD4P3, RP11-369J21.13, AC010642.2, RP11-15B24.3, RP13-210D15.4, IDI2, GLUD1P6, PSPC1P1, CTD-2285G11.1, AC007389.1, CLCA4, PPP1R2P2, ZFP90, AC243587.1,
HMGN2P5, MRPL35P3, PARGP1, FADS2B, VPS11, TSSK1B, CALML3, C1QTNF9B, RP11-343C2.9, AC018735.1, RP11-741G21.1, RP11-342A23.1, RP11-475I24.9, RP11-346J10.2, PFN1P3, FAM91A1, CCPG1, CLCP1, MUC22, RP11-236F9.2, RP11-73B2.6, RPSAP41, RP11-100G15.12, GCSHP3, AC213203.1,
AC092798.2, ENPP7P4, RP11-25H11.1, RP11-1221G12.2, OR5AK2, CTD-2207L17.1, NUS1P2, CLDN34, RP11-23J9.7, RPL13P6, RP4-614O4.11, OR6M3P, RP3-454G6.2, HNRNPA1P62, AC023908.1, RPL23AP51, SLC6A21P, AC004381.8, RP11-128B16.5, HAPSTR1, PSMB3P2, PFN1P6, AC000095.12, ZNF705A, IFITM4P,
SIGLEC22P, RP11-212P7.1, RBBP4P2, RP11-330M2.4, BMS1P7, OR5BK1P, RP11-795F19.5, CH17-478G19.2, PPP1R2, IMPA1P1, FAM238A, SMURF2P1, MED28P7, ADRB3, CTC-250P20.2, RP11-403P17.5, ANTXRLP1, OFD1P6Y, ANKRD7, ZP3RP, RP11-266K4.1, ESRRAP2, RP11-505K9.4, ASB15, FBP2,
RP11-98L12.2, LMAN1L, FAM25BP, RP11-206L10.8, RP11-605P22.1, SVIL2P, RP11-478C6.2, RP11-69H7.2, NBPF5P, SUGT1P1, HNRNPA1P7, RP11-77K12.5, PRIM2, SPDYE18, RP11-885B4.2, CSNK2A3, RP11-1281K21.2, RP11-27I1.4, RP11-322E11.6, GOLGA8M, ADAD2, AC010547.9, RP11-697N18.3, HMGN2P38, OR2C3,
NFATC3, HNRNPCP2, WASHC2FP, DEFB109B, CTC-312O10.2, SLC30A5, RP11-307N16.6, ATE1OSP, AP002884.2, RP11-58C22.1, CFAP99, RP11-104G3.2, RP11-10G12.2, RP4-777O23.3, ENPP7P1, GNRHR, TRGV1, RP11-6B6.3, PKD1L3, AC073135.8, CICP6, FGF10, HMGN2P27, PFN1P4, AC130709.1,
EEF1DP2, PDZK1P1, RP5-1173I20.1, OR5BT1P, BMS1P2, ZNRF2P2, UBXN8, RP11-214K3.25, RP11-495P10.10, C5orf67, CTC-490E21.12, ADAM20P1, LIAT1, RP11-553K23.2, RP5-1065J22.4, ULK4P1, CCL27, CEP164P1, SPTLC1P1, ADIPOQ, RNF2P1, FAM238B, RP11-723O4.3, MT1CP, LINC00674,
ZFP92, RSU1P3, RP11-574E24.3, BMS1P3, H3-7, PARG, CHRNB2, CA5B, AC010091.1, ZNF518A, RP11-141C7.5, AC144568.4, ABCB1, RP11-551L14.8, NUP210P3, GLUD1P3, RPL13AP7, AC025263.3, TSSK2, FXYD6-FXYD2, HMGB3P20, DUXAP8, RP11-727A23.1, AC016582.2, RP11-143H17.1,
RP11-248C1.3, GLUD1P2, RP11-467J12.4, REP15, CRNN, RPS10P16, CCDC150P1, VN1R34P, RP11-611O2.3, AF011889.5, HCG27, OR5AK1P, NCOR1P1, RP11-453E17.3, AC027682.1, BMS1P22, RP11-353N4.5, OR10J7P, GJA9, RP11-643G16.4, RP1-37E16.12, BMS1, DEFB109A, COX7BP2, OR6U2P,
SAA2-SAA4, RP11-702H23.2, PPP1R2B, GHRL, PGA5, CSPG4P11, C3orf80, RP11-119D9.4, RP11-360D2.1, DPPA2P3, LA16C-306E5.2, RP11-74C1.2, SEC22B, POLDIP2, MRPS31P4, FDPSP7, IGKJ2, ZC3H10, PDE4DIPP4, ERICH6, DFFBP1, ENPP7P7, TRGV2, ABHD16A, RP11-848G14.2
